# ZL0590

Organism: Homo sapiens
Source: Probes & Drugs

Targets (4):
- BRD2 (bromodomain containing 2): biochemical pActivity 5.98
- BRD3 (bromodomain containing 3): biochemical pActivity 5.68
- BRD4 (bromodomain containing 4): biochemical pActivity 7.05
- BRDT (bromodomain testis associated): biochemical pActivity 5.67
